# PMC8519939-41525 2021 248 MOESM5 ESM.xlsx-PRC2 EED UP V1 DN-Ensemble Gene ID

Organism: Homo sapiens
Source: Enrichr library Rummagene signatures
Set type: gene sets mined from supplementary tables of open-access papers
Resource: https://rummagene.com/

Labelled up (203):
ABCB8, ABCB9, ACAA2, ACY1, AFF3, ALG12, AMDHD2, ANKZF1, AP1G2, APLP1, ARHGAP19, ARHGEF17, ARPC1B, ARRB2, ASF1B, ATP13A2, BBC3, BCKDK, BTBD2, BTBD7, BUB1B, CA9, CAD, CASKIN2, CCL18,
CCL3, CCL3L1, CCL3L3, CDC45, CDCA8, CDK18, CEP131, CHAF1B, CHM, CHST3, CLPB, CLSPN, CORO1A, CRYBG2, CSDC2, CSPG4, CXCL12, DCLRE1B, DCSTAMP, DDX31, DLK2, DNAJB2, DUSP7, EED, EHMT2,
ENO2, ERCC2, EXOSC2, FADS2, FASN, FBXL6, FBXO17, FER, FKBP5, FOSL2, FRS2, FZD8, GALK1, GLE1, GLI1, GNAI2, GPR176, GSDMD, H1-10, HELLS, HIC1, HIVEP3, HMOX1, HP1BP3, HS6ST1,
IDH2, INCENP, INHBB, INKA2, INSIG1, ITPKB, JUP, KCNA4, KCNS1, KIF23, KIF4A, KIF4B, KLK8, LIN7A, LIPE, LMOD1, LRRC20, LSS, MAP3K6, MAPK7, MCM10, MCM2, MCM5, MCOLN1, MFHAS1,
MIA, MICAL1, MICALL2, MISP, MRAS, MVD, MYBL2, NDRG4, NHERF2, NUP188, NYNRIN, ODF2, ORC1, OSGEPL1, PACS1, PACSIN3, PAGR1, PC, PCDH12, PCDHGA12, PCDHGA3, PCDHGC3, PDCD1LG2, PDE4D, PEAK1,
PFKFB4, PHKG2, PI4KA, PLAAT3, PLK1, PLXNB1, PLXNB3, PNPLA3, POLA2, POLD1, PPIP5K1, PRICKLE3, PRMT7, PTGER2, PTK2B, PWP2, QTRT1, RAD54L, RAD54L2, RANGAP1, RAPGEF1, RASSF1, RDH5, RECQL4, RIPK1,
RNF19A, SCD, SEMA3B, SERPINB10, SEZ6L2, SIPA1, SLC12A4, SLC26A1, SLC2A6, SLC35H1, SLX1A, SLX1B, SP1, STXBP2, SURF2, SV2A, SYMPK, SYN1, TACC3, TAF1C, TBL3, TCAP, TCIRG1, TEDC2, TGFBR1,
THRAP3, TKFC, TMEM59L, TNFRSF10A, TNFRSF10B, TNFRSF10C, TNFRSF10D, TNIP1, TNK2, TNS4, TOP3B, TRIM46, TRMT2A, TRPM4, TSC2, TUBGCP2, TUT1, USP20, UTRN, VAC14, VARS1, VAV2, WFDC1, WIZ, XRCC3,
ZDHHC6, ZNF446, ZWILCH

Study: PMC8519939
